cation transport (GO:0006812)
Drosophila melanogaster, FlyEnrichr library GO Biological Process 2018

Set type: genes annotated to a Gene Ontology biological process

Genes (36):
Atpalpha Capa CG42260 CG42496 Cln3 CngA CngB Cngl GluRIA GluRIB GlyT iav JYalpha nAChRalpha1 nAChRalpha2 nAChRalpha3 nAChRalpha5 nAChRalpha6 nAChRalpha7 Nha1 Nha2 nompC nrv1 nrv2 Ntl
Orct2 Piezo Pkd2 pyx TrpA1 Trpgamma trpl Trpm Trpml wtrw wwk
